# phosphoribosylaminoimidazolesuccinocarboxamide synthase activity

Organism: Drosophila melanogaster
Source: Gene Ontology annotations
Aspect: molecular function
Evidence codes: IBA biological aspect of ancestor; IEA electronic annotation; IGI genetic interaction; ISS sequence or structural similarity

Catalysis of the reaction: 5-amino-1-(5-phospho-D-ribosyl)imidazole-4-carboxylate + L-aspartate + ATP = (2S)-2-[5-amino-1-(5-phospho-beta-D-ribosyl)imidazole-4-carboxamido]succinate + ADP + 2 H+ + phosphate.

Genes annotated directly (2):
- CG10494 (uncharacterized protein): enables, IEA
- Paics (PAICS bifunctional enzyme): enables, IGI with UniProtKB:P0A7D7 PMID:10757766; IEA; IBA; ISS PMID:10757766

Identifier: GO:0004639
Parent terms: is a acid-amino acid ligase activity
